Organism: Homo sapiens
Source: GenCC gene-disease validity submissions

Genes (1):
- MYO7A (myosin VIIA): moderate (autosomal recessive, Ambry Genetics); strong (autosomal recessive, Labcorp Genetics (formerly Invitae)) PMID:9171832 PMID:9171833; definitive (autosomal recessive, G2P) PMID:7870171 PMID:9171833

Disease: autosomal recessive nonsyndromic hearing loss 2
Identifier: MONDO:0010807
